Organism: Homo sapiens
Source: CellMarker 2.0
Tissue: Intestine
Condition: normal

Marker genes (4):
- CDX2 (caudal type homeobox 2): experiment (PMID 31757879, 32004478, 32341565); review (PMID 34695605)
- KRT20 (keratin 20): reported as CK20; experiment (PMID 31757879); review (PMID 34695605)
- MME (membrane metalloendopeptidase): reported as CD10; experiment (PMID 31375767)
- MUC2 (mucin 2, oligomeric mucus/gel-forming): review (PMID 34695605)

Cell type: Intestinal cell, Intestine
Papers: Oxyntic gland neoplasm of the stomach: expanding the spectrum and proposal of terminology. Modern pathology : an official journal of the United States and Canadian Academy 2019 (PMID 31375767) | Whole-Slide Image Analysis Reveals Quantitative Landscape of Tumor-Immune Microenvironment in Colorectal Cancers. Clinical cancer research : an official journal of the American Association for 2019 (PMID 31757879) | Reconstructed Single-Cell Fate Trajectories Define Lineage Plasticity Windows during Differentiation of Human PSC-Derived Distal Lung Progenitors. Cell stem cell 2020 (PMID 32004478) | Generation of pancreatic β cells from CD178 + anterior definitive endoderm. Nature biotechnology 2020 (PMID 32341565) | The 2021 WHO Classification of Tumors of the Thymus and Mediastinum: What Is New in Thymic Epithelial, Germ Cell, and Mesenchymal Tumors. Journal of thoracic oncology : official publication of the International 2021 (PMID 34695605)
